# Leber congenital amaurosis 10

Organism: Mus musculus
Source: Rat Genome Database disease ontology annotations
Evidence codes: IAGP association of genotype and phenotype; ISO sequence orthology

A Leber congenital amaurosis that is characterized by severe infantile-onset cone-rod dystrophy with high hyperopia and severe ERG abnormalities and has material basis in mutation in the CEP290 gene on chromosome 12q21.32.

Genes annotated directly (2):
- Cep290 (centrosomal protein 290): IAGP from MouseDO; ISO from CTD; ISO from OMIM; 4 more
- Wt1 (WT1 transcription factor): ISO from ClinVar PMID:10094551

Identifier: DOID:0110291
Synonyms: LCA10
Parent terms: is a monogenic disease; is a Leber congenital amaurosis
